# bradyopsia 1

Organism: Rattus norvegicus
Source: Rat Genome Database disease ontology annotations
Evidence codes: ISO sequence orthology

A braydopsia that has material basis in homozygous or compound heterozygous mutation in the RGS9 gene on chromosome 17q24.

Genes annotated directly (1):
- Rgs9 (regulator of G-protein signaling 9): ISO from OMIM; ISO from ClinVar PMID:11262419

Identifier: DOID:0070363
Synonyms: PERRS1; prolonged electroretinal response suppression 1; RGS9-RELATED CONDITION; RGS9-RELATED DISORDERS
Parent terms: is a bradyopsia
